Organism: Homo sapiens
Source: Enrichr library PFOCR Pathways 2023
Set type: genes read from a pathway figure of a published paper
Resource: https://pfocr.wikipathways.org/

Genes (10):
- LGR4 (leucine rich repeat containing G protein-coupled receptor 4)
- LGR5 (leucine rich repeat containing G protein-coupled receptor 5)
- APC (APC regulator of Wnt signaling pathway)
- ROR2 (ROR family WNT receptor 2)
- RYK (receptor like tyrosine kinase)
- LRP6 (LDL receptor related protein 6)
- LEF1 (lymphoid enhancer binding factor 1)
- CDC42 (cell division cycle 42)
- LGR6 (leucine rich repeat containing G protein-coupled receptor 6)
- LRP5 (LDL receptor related protein 5)

Gene set: PMC4061726 F1
Study: PMC4061726
